PTPN23
Homo sapiens, miEAA, miRTarBase mature

microRNAs (4):
hsa-let-7b-5p, hsa-miR-142-3p, hsa-miR-148a-3p, hsa-miR-20a-5p
